# pha-4 (Defective pharyngeal development protein 4) (part 2 of 3)

Organism: Caenorhabditis elegans
Source: GTRD 18.06
Method: at least one ChIP-seq meta-cluster of the factor in the promoter, -1000 to +100 bp from the transcription start site

Bound genes, continued:
21ur-220, dpy-22, R04F11.5, F54G8.6, C14B9.t2, F53F10.7, F22H10.2, ash-2, F35G2.21, F55F3.t1, mboa-7, F53B3.5, atp-2, popl-7, ceh-22, C28G1.9, F25H9.7, spd-1, pnc-1, 21ur-10885, 21ur-11392, evl-14, let-805, vps-32.1, 21ur-7504,
21ur-14053, 21ur-11074, C53H9.2, C16C10.4, madf-11, B0285.t1, 21ur-8140, simr-1, F49D11.7, his-7, 21ur-10852, Y39A1A.27, sup-28, C34D1.7, W01G7.4, lin-33, C18F3.11, Y46E12BM.1, nhx-5, 21ur-6602, F13H6.7, F40E10.8, T25D3.4, C53D6.20, F42A9.8,
unc-94, F22B7.t3, T24D8.14, Y71F9AR.2, F41H10.3, eelo-1, 21ur-9659, W06D4.3, 21ur-4748, pqn-41, Y51H7BR.9, alh-9, msp-38, C29E4.15, cnk-1, pfn-2, ran-3, T21C9.6, sucg-1, C27A2.t1, W09C2.8, drp-1, lfi-1, pdi-1, K02A4.11,
T01B7.11, fipr-17, C02D5.4, T22G5.3, EEED8.2, linc-123, car-1, ucr-2.1, taap-1, B0495.19, nhr-98, ZK792.10, sptl-1, T10E9.8, swt-4, W05B2.13, R53.11, T28B11.9, dod-6, usp-39, nhr-12, nhr-59, vab-9, ppk-3, Y54G2A.45,
melo-1, rpa-1, lrk-1, F36D4.t2, K04D7.8, 21ur-12373, Y53C12B.9, acox-1.3, C16B8.t2, C52E4.15, lev-11, C03A3.t1, nstp-6, gld-3, 21ur-12660, 21ur-7599, 21ur-4971, cyp-25A2, grl-15, C34C12.8, 21ur-15410, erm-1, F31F6.15, hgap-2, 21ur-2485,
21ur-9523, sru-48, F20G2.2, kbp-3, hipr-1, C09D8.13, F56F3.11, metl-17, F36G3.1, cyp-13A8, F11A10.6, 21ur-1241, lntl-1, rcat-1, F56F3.10, trap-1, mlc-1, Y71H10A.3, marg-1, Y54E10A.11, Y40H7A.11, maph-1.3, F28F5.6, his-59, strm-1,
F08B6.1, ivns-1, eea-1, abts-4, C49A9.6, F41D9.12, mdt-6, T24A11.5, VW02B12L.t1, clc-1, rpa-2, 21ur-13778, C09E7.4, pdi-6, nhr-291, K11E4.7, sqst-1, Y73B3A.23, W06B11.9, gid-1, ZK643.2, Y4C6B.3, kvs-3, baf-1, dgk-2,
cyp-33A1, aqp-10, srh-2, F54E7.11, LLC1.120, vrp-1, ZK973.1, 21ur-8307, T14F9.16, F49E8.6, C34B2.11, F59F4.3, sls-2.5, mrps-35, apm-3, txbp-3, K07C5.11, pals-24, spt-16, cri-3, nck-1, C06B8.7, ska-3, C09G5.7, mrpl-20,
smg-8, C25A1.1, F13C5.2, cct-1, K02A4.10, C47B2.2, Y47H9C.19, gkow-1, nhr-255, F02G3.2, F20G2.9, fbxa-162, eas-1, F58H1.3, C11E4.11, ndua-1, 21ur-189, rbd-1, mrpl-37, Y41D4A.6, tctn-1, C28A5.t2, Y71G12B.2, 21ur-4438, vbh-1,
B0365.10, K08A8.13, D1046.t1, Y110A7A.23, dpy-26, Y53G8B.t4, F02D10.11, linc-41, cky-1, F11C1.7, R07C12.2, wdr-20, pqn-63, 21ur-13039, xdh-1, rae-1, Y54E10A.27, F12F6.14, bath-41, aakg-5, ZC64.14, cyp-34A9, lev-9, Y51H4A.25, Y56A3A.31,
dnj-27, F38B7.3, atp-1, ppm-1.A, bli-6, ZK622.4, crt-1, faah-1, prp-31, F52C9.10, 21ur-1663, ogt-1, rbg-3, anat-1, T04C12.8, vps-26, T21C9.16, dpy-23, dcr-1, his-67, Y94H6A.3, K11H3.11, spas-1, F59A3.2, T07C12.17,
C46F11.6, spcs-2, Y54G2A.52, H08J11.8, npp-16, cdk-9, 21ur-11235, 21ur-11945, C53C7.t3, Y57E12AL.6, C26C6.14, 21ur-3718, F16B4.5, sdz-35, rps-28, Y15E3A.8, psme-4, C02D4.15, R04E5.t5, C05D10.4, ZC443.8, M18.6, mob-2, fkb-2, H06I04.11,
pcp-1, ruvb-2, gon-2, T24H10.11, tag-30, twk-10, Y32G9A.2, B0205.1, Y49F6B.2, ech-6, tac-1, K10D6.14, nhr-3, cdk-2, F46A8.1, F12D9.t1, C06B8.2, mir-4920, scc-3, clec-87, dock-11, K05C4.2, clec-63, tdp-1, mir-259,
C32A3.5, C18B12.4, gst-29, ZK622.t1, F47G4.9, cey-4, hlh-30, 21ur-14672, Y105C5A.30, C09B8.4, mfap-1, 21ur-11840, isw-1, F28C1.12, 21ur-1357, R06C1.10, M106.8, C16B8.3, C08D8.3, F42A10.11, Y119C1B.13, ran-1, ZC412.t2, pcm-1, C14F11.12,
spt-5, trm-1, clec-104, C26D10.3, npp-19, rbm-3.1, par-1, F58D5.3, aex-5, ZK994.t3, F10A3.17, F23A7.t1, 21ur-14820, F27D9.9, linc-37, C34E11.16, F15A2.13, F47G6.t1, dhhc-7, hmgs-1, smg-2, lin-46, mes-1, lpd-3, panl-2,
F29C4.t1, 21ur-3368, F48A9.4, gtf-2E2, unc-69, 21ur-8889, glit-1, K02E10.4, F38B7.15, F01E11.12, F35H8.10, rpl-15, Y7A9D.t3, nhr-119, srg-20, F40E10.5, C52E2.2, din-1, 21ur-13751, K01A12.t4, F56E3.8, nop-1, F49E7.3, K07C5.16, R08C7.12,
F56F10.7, C05E4.16, C40H1.11, K08A8.29, folt-1, Y105C5B.15, R01B10.7, 21ur-2498, nhr-202, K04C1.2, dnj-23, 21ur-2469, hic-1, T10D4.6, msh-5, vars-1, bre-2, 21ur-7725, ZK666.15, C49F8.13, abcf-3, T14F9.t1, W10G11.t1, K11D9.7, ctf-8,
mxl-3, icl-1, M05B5.7, nhr-60, rps-8, erd-2.2, bath-44, lim-8, amt-4, spat-2, mrpl-23, dif-1, Y51H7BR.7, snr-4, asp-1, R01E6.19, F46F3.18, C52G5.10, Y69H2.7, B0250.5, swsn-3, C39H7.4, ZK512.2, asic-2, W02H5.11,
Y40B1B.7, 21ur-6599, F25F6.3, T06E8.3, B0334.20, inx-1, H16O14.77, 21ur-2546, F07A11.4, pcp-3, dog-1, erfa-3, T19E7.6, rpl-8, F16A11.1, 21ur-10411, mir-83, 21ur-11492, 21ur-2090, F13B12.13, sqd-1, F35C8.5, 21ur-12798, ZC477.15, 21ur-5389,
K04H4.12, 21ur-6866, H06I04.12, pqn-59, F17A9.4, R09A1.3, bath-38, pat-6, F19B2.5, prdx-2, Y32F6B.1, F35G2.14, ZK816.3, szy-20, shc-2, 21ur-12749, dpy-30, mrpl-15, Y75B8A.18, F48C11.6, emc-6, mir-8212, F29G9.13, C52E12.8, C24D10.6,
rsp-8, fbxa-98, F32E10.10, imb-3, hda-11, mir-8194, C03A7.13, dbt-1, gsp-2, gex-2, mct-3, snt-2, abcf-2, C53C11.2, mrpl-16, pitp-1, F10D7.5, ztf-3, saps-1, 21ur-10110, K06A5.3, F22G12.4, snf-10, cfz-2, F32D8.5,
Y65A5A.t1, fkh-7, B0244.10, oac-49, Y71G12B.32, rpl-3, nhr-13, erfa-1, Y44A6C.4, Y41D4A.7, C37C3.12, txt-8, C06E4.4, tars-1, Y38A10A.8, ZC477.16, dnj-14, 21ur-12945, zipt-1, flwr-1, C50B6.3, Y41C4A.11, abu-1, F52E10.t5, 21ur-1418,
F41G3.22, ctnb-1, cgp-1, abhd-11.2, T28B11.17, C08F11.13, cnep-1, T16G1.7, C41C4.11, F09C6.11, 21ur-5104, 21ur-1964, gras-1, nhr-58, exos-9, abl-1, Y54F10BM.13, F22F1.t6, C36F7.9, lmd-5, chaf-2, T14G11.1, T19D7.10, spi-2, add-2,
F31E8.13, rpoa-12, T09B4.16, snr-2, T12B5.9, cdr-2, C25A1.15, M142.5, pac-1, R07E5.16, F20D12.10, R01B10.2, ints-9, F10D2.8, jmjd-3.1, mis-12, ptb-1, Y47D3B.16, ric-7, acl-7, math-37, Y48A6B.3, Y55F3BR.17, C34E11.17, F26A3.7,
gst-27, K03B8.15, ZK678.11, prps-1, dlc-5, sid-5, comt-3, cyp-33C8, T10B9.11, 21ur-13033, T22C8.10, C29E4.11, F59B10.2, dod-3, F49C12.7, Y46H3D.9, ztf-7, wah-1, Y57E12AR.1, unc-16, F28F5.t1, Y53G8AM.8, btb-21, him-19, H28G03.8,
F36D4.11, D2023.6, C39B5.2, nas-39, K08B5.t2, 21ur-13802, hsp-1, 21ur-3913, cfim-1, spp-3, VW02B12L.2, rnr-1, D1054.5, usp28, T07F8.4, nphp-4, glb-5, sls-2.3, T07D3.9, Y105C5B.9, smgl-1, F44G4.3, wshc-2, agl-1, gsa-1,
C34F6.7, T05A12.4, spl-1, K09E9.1, fbxa-82, F21F8.6, lap-1, K02A6.3, Y71F9AL.21, K08B12.8, cdt-2, K08A8.20, C17H12.32, tkt-1, 21ur-12794, D1037.1, cpg-8, kbp-4, his-72, B0495.9, C13C4.12, gpr-158, F28C1.1, hut-1, arid-1,
teg-4, F56A8.9, fum-1, 21ur-62, C50B8.4, mif-4, gst-7, 21ur-9245, T18D3.t1, F32A11.1, C48B6.12, algn-14, C16D9.t3, hphd-1, fli-1, rom-5, Y14H12A.1, dgn-1, 21ur-583, F43G6.14, ubxn-1, ncam-1, ndx-1, immp-1, C06E4.t1,
Y82E9BR.30, H20J04.6, K08F11.7, hex-2, trx-3, ddx-46, Y57E12AL.1, 21ur-14981, F22E12.9, W09G10.t1, F18C5.13, snr-3, skr-11, H08J11.3, bcl-11, Y18H1A.9, T01B4.5, linc-2, C01G12.12, mom-1, 21ur-386, T13H10.7, sec-16A.1, C18B2.8, pek-1,
dyf-1, W08G11.6, H28G03.2, 21ur-8870, avr-15, sph-1, fbxa-77, K04A8.20, pix-1, 21ur-15110, K07A9.5, fkb-7, F14F7.6, immt-1, ZC13.1, F57C12.2, ZK546.20, F12D9.t2, vwa-8, sdc-2, tag-266, srlf-36, slc-25A46, rpl-36A, F36A2.9,
H06A10.t1, inx-10, T21B10.4, arp-11, T09A5.20, C17H12.2, T03F6.3, 21ur-971, 21ur-12255, F55H12.7, hmp-1, srp-7, mir-80, C07D10.1, C41G11.15, ZK994.9, mir-72, acdh-12, Y67D8A.9, ttc-36, Y47G7B.2, gfi-3, pdi-3, Y11D7A.10, T04C12.24,
tni-4, fox-1, C27A12.12, 21ur-10524, cox-6A, tbg-1, rps-5, F21G4.1, Y22D7AR.6, 21ur-15001, elo-6, F20D12.12, 21ur-7554, F07H5.5, C37H5.15, R11A5.8, lmp-1, cct-7, crn-7, H08J11.10, tofu-5, dpm-3, Y59A8B.12, hex-3, T14F9.21,
slr-2, 21ur-7303, H19M22.10, K04D7.17, clec-65, ephx-1, F11H8.t1, Y49F6B.8, C02B10.4, T12B3.8, Y37A1B.334, F15G9.8, C34F11.18, F13H10.1, T25G12.11, prcc-1, 21ur-13287, ldp-1, rpl-26, F54F12.6, ZC64.11, C24A3.11, pkg-2, ZK637.6, F30H5.4,
fbxc-19, rbm-42, oac-14, chn-1, K09A11.1, C01C4.5, gfm-1, Y113G7B.26, mir-2214, 21ur-11567, cpr-3, K02A4.3, cyn-7, ZK822.9, K06A4.7, kin-29, mbd-2, col-2, ndua-13, nhr-280, F55A4.7, mtrr-1, K04G2.15, Y22F5B.1, M28.13,
nfi-1, dut-1, R12B2.7, F56D2.2, cye-1, R166.11, fbxa-32, kel-3, Y37D8A.4, pcaf-1, rpl-21, fbxb-72, lin-9, Y73F8A.1165, F59B1.2, mbf-1, T03G6.6, W05B2.2, srd-6, set-21, Y94H6A.10, tag-296, 21ur-3089, ify-1, K07C5.13,
dhfr-1, asg-2, K07B1.7, C27A7.5, cpr-9, mrck-1, 21ur-6279, F40F4.7, C34D10.4, npp-14, pab-2, Y37B11A.3, 21ur-2389, E02C12.12, Y39B6A.71, gid-2, mir-4932, T03F7.14, let-526, F53G12.15, cwc-15, ham-3, atf-4, Y43E12A.4, 21ur-6270,
icd-2, C05A2.2, bub-1, Y43F8B.2, alg-1, ddx-19, W06B11.7, T10B10.11, F09E5.11, C52E2.4, K09A11.10, gex-4, F13G11.145, R05H5.3, bus-6, rabs-5, mpk-2, 21ur-6356, 21ur-14025, F09A5.11, gtsf-1, C34G6.13, Y92H12BR.3, F44E7.17, W07E6.5,
W01A11.17, 21ur-13140, F42E11.6, 21ur-3880, cld-9, T03F7.13, phka-1, Y73B6BL.t1, T07A9.15, ZK1128.9, irg-7, tspo-1, fbxl-3, fzy-1, Y73B6BL.282, dnj-12, pqn-2, 21ur-9975, 21ur-8837, rpl-37.1, F08G5.18, Y54E5B.2, ppfr-1, ugt-31, C56G7.4,
T06D8.14, fbxa-145, fan-1, C01G12.14, ekl-4, ZK1067.10, dhhc-4, F31A3.7, memb-1, egl-4, Y53G8B.t5, tli-1, slc-25A42, F07A11.5, 21ur-409, mir-229, hrpa-1, F54D5.18, mrg-1, 21ur-10359, C17C3.3, alh-12, C03A3.2, haf-7, gmpr-1,
apl-1, F10D7.9, ZK1067.t1, melo-2, F53A9.9, tps-1, plpr-1, F59D12.12, K04G7.1, 21ur-3285, F52D10.2, suco-1, hrg-1, pud-3, T22B11.9, M04F3.5, Y39G8B.10, pole-4, B0280.22, bckd-1A, C48A7.9, Y71A12B.31, lec-11, C51F7.3, Y73B6BL.287,
C03B1.13, F52B10.11, R07E4.3, nmat-2, F44E2.3, T20G5.15, chin-1, H10E21.1, F02H6.t1, cogc-2, T24F1.7, 21ur-13424, Y71H2AM.6, 21ur-1359, Y54G2A.58, K04G2.13, scpl-4, dyn-1, K08D8.9, W09G3.6, eif-2Bdelta, T28F4.4, 21ur-8906, T01H8.6, oac-32,
mir-5551, dpy-27, rnh-2, C46C2.12, T28F4.7, F19B10.14, T19C9.8, nhr-287, tank-1, atp-3, unc-87, dld-1, epg-8, WBGene00195249, rom-4, C10C6.13, faah-2, M7.15, Y51H7C.7, CC8.2, C42D4.13, 21ur-13510, R08H2.8, mex-1, Y38F2AL.12,
acl-14, ccar-1, 21ur-11135, H38K22.8, ztf-13, W03F8.4, sfxn-1.2, dlg-1, Y37A1B.t1, 21ur-14027, R05D7.2, Y92H12A.5, zig-8, rps-14, gst-5, alx-1, F26F4.14, T04D3.5, F10E9.20, adr-1, nrfl-1, 21ur-4194, C06A12.3, mir-242, F31F7.7,
aqp-1, C56A3.4, 21ur-15652, Y38F2AR.16, nuaf-1, F10C1.18, thn-8, F13A7.11, Y32B12C.5, K08F9.4, pkn-1, algn-13, adss-1, C37H5.5, mnk-1, rps-15A, C05D2.13, let-70, cest-10, mthf-1, Y39B6A.1, sulp-7, nrd-1, 2RSSE.8, ZC123.9,
hop-1, ZK512.1, vig-1, rte-4, C32D5.7, 21ur-13014, smap-1, sna-1, rsy-1, sox-2, cdc-5L, rtw-5, ZK783.8, K12H6.12, tbb-6, gtnt-1, 21ur-11979, rgs-6, dnsn-1, 21ur-11264, F08B12.7, coa-5, T27A1.1, gpb-1, EGAP9.4,
F34H10.4, K08F4.15, T28D6.6, R10E4.1, R13G10.5, kcmf-1, Y55F3BR.2, maa-1, glrx-10, ndub-11, F47B7.13, atg-16.2, 21ur-2987, golg-2, T23F2.5, arf-5, F13H8.2, mfsd-8.1, 21ur-4995, ribo-1, Y15E3A.13, T26H10.3, tag-325, W02F12.2, F02E9.3,
ifc-1, arv-1, T04C12.29, Y43F8C.7, nfya-1, aha-1, Y38F2AL.10, nhr-286, sphk-1, nfyc-1, eef-1A.2, mdt-9, C26C6.12, nhr-110, smo-1, igcm-4, lgc-25, pcca-1, his-60, rpn-9, M02B7.2, W04A8.2, K07D4.2, Y82E9BR.19, snu-23,
daf-41, ttr-51, adh-1, mai-1, C36E8.11, C45B11.9, mrps-31, nhr-79, 21ur-6253, F22B7.15, ZK892.3, hmg-1.1, F38A1.8, E04F6.6, ndub-5, 21ur-7402, dcap-1, nkb-1, brc-1, algn-10, fbxa-134, W06H8.4, lhpp-1, nhr-17, ZK632.4,
jhdm-1, sec-31, rpn-2, rpl-41.2, gst-3, F35G2.19, F16A11.7, R166.2, his-62, F09C8.1, aakg-4, M03C11.9, 21ur-12859, eat-6, C25F9.5, C44C11.t1, yju-2, 21ur-15589, unc-89, ears-2, ikb-1, rab-5, rsa-2, skr-18, C17H12.35,
C02B10.3, pri-1, cest-35.1, 21ur-7629, catp-2, tom-1, C02B8.6, C08B6.8, R03E1.t2, mppb-1, C14B9.12, Y65B4BR.10, syf-1, F42D1.t1, 21ur-704, T07D3.12, sel-5, H08J11.t5, nhr-123, tbc-14, clec-139, Y48C3A.25, tiar-1, nas-19, ztf-27,
grp-1, F42H10.3, F45H7.14, git-1, Y57A10A.38, mir-2218.2, nhx-2, aco-1, lam-2, T19D7.6, 21ur-5969, smk-1, ZC262.2, 21ur-10477, snf-1, W01A8.8, F11C1.1, gpa-9, unc-52, eif-2gamma, 21ur-13200, bca-1, F18C5.10, 21ur-1029, cebp-2,
C01G10.6, Y39B6A.37, spr-1, W01D2.3, tra-4, F48A11.8, T18D3.10, C25F6.11, nol-53, F55F3.5, cdkr-3, F54E4.17, dxbp-1, lbp-9, 21ur-13301, W09B6.4, mdl-1, htz-1, hsp-110, acdh-9, rab-14, 21ur-12809, str-253, stip-1, 21ur-8911,
cdt-1, C47E8.t1, arrd-7, set-17, idpp-10, Y34B4A.18, mig-38, atad-3, nhr-19, Y67D8C.15, K02E2.11, ZK1248.19, F13H10.11, mir-4806, mrpl-28, C49A9.9, 21ur-10510, K11E4.9, gskl-1, T28B11.2, B0379.8, mtm-9, ttr-37, C52B9.4, mekk-3,
mcrs-1, cdr-4, pmp-2, 21ur-844, F55G7.t2, F08G5.t1, T05C7.9, T06H11.18, ZC196.2, C34B7.1, F02D10.12, Y53C12B.8, Y4C6B.1, sptf-2, frm-2, T22F3.2, epg-7, ZK1128.7, Y7A5A.1, C06G3.3, fbxb-58, tag-234, T05H4.16, F22B5.12, C13C4.8,
hrpa-2, nog-1, serp-1.2, kin-9, Y39A3CL.3, 21ur-12922, C25F6.26, ccch-1, 21ur-15257, gldi-9, F47B10.11, clsp-1, 21ur-3962, fce-2, syf-2, C24G6.12, paqr-2, F30A10.9, fbxc-44, R04D3.13, set-30, tag-51, Y51H7BR.t1, hpo-9, ubc-17,
F45F2.11, F54H5.12, nduc-2, R05H11.1, smn-1, C16H3.6, T12A7.12, hyls-1, Y57A10A.14, Y71G12B.10, F45E12.5, hpo-8, 21ur-11903, C25F6.1, otub-1, snu-66, F55D12.9, scyl-1, jph-1, cct-4, C47G2.4, 21ur-2888, cytb-5.1, ttc-4, clec-41,
glb-11, E01A2.9, T13H10.5, C15C6.5, T04C12.18, 21ur-6745, unc-108, cars-1, cgt-2, T03F1.6, pfd-6, ZC190.16, F43C11.14, C29F7.2, Y51H7C.3, fbxa-13, klo-1, drr-2, K02C4.8, linc-15, Y87G2A.19, Y105E8A.20, 21ur-14023, 21ur-6544, nars-1,
cox-6C, F22E10.6, C35B8.6, 21ur-12279, cpd-1, W09G10.t3, C48B6.11, C14F11.8, C06E4.16, fbxa-33, tbc-9, 21ur-11966, Y106G6H.16, phm-2, eyg-1, lir-3, ufbp-1, 21ur-5251, C09G9.1, tmem-24, grld-1, T03G6.t1, pan-1, R05G6.10, K07H8.14,
pyp-1, pyk-2, twk-5, Y54G2A.t3, F10F2.10, 21ur-151, E01H11.t1, C49C3.8, pigl-1, T06C12.16, T26H5.9, 21ur-11529, zgpa-1, C12D8.25, sls-2.8, F36G9.13, F45E4.6, F44E8.43, H43E16.1, K04H4.5, cic-1, snrp-3, Y39A1B.6, lin-42, T23F1.9,
21ur-9870, F25H8.2, oac-50, allo-1, stn-1, F40F11.3, 21ur-13550, ceh-60, try-5, 21ur-8729, F07C6.4, snrp-40.1, ZK328.6, spp-1, scm-1, T23B12.6, F09B12.5, asp-12, H13N06.9, F53G12.16, cyp-33E3, C01F6.14, W06F12.5, Y95B8A.6, wrm-1,
F53B3.10, 21ur-14330, C31H5.4, linc-91, 21ur-13202, nhr-131, F54E7.10, T28F2.2, nas-1, cpf-2, 21ur-10205, ndx-6, F58F12.1, fipr-4, gpc-2, C53C7.6, F36D4.5, C44B7.11, 21ur-12612, cyp-33C6, Y39B6A.13, aak-2, T07D1.11, 21ur-15452, ZK512.4,
M01G5.1, acs-14, K08B5.4, F01D5.14, cepr-104.2, hum-5, 21ur-12994, Y24F12A.1, akt-2, Y92H12BM.1, Y110A7A.9, dnj-7, F48E3.13, bath-42, 21ur-2501, 21ur-1645, 21ur-3781, Y51H7BR.10, T07F12.4, F42A10.12, fat-3, mans-3, F58A6.1, vha-3, fld-1,
T23F11.10, ZK484.6, ajm-1, Y53F4B.39, 21ur-6609, 21ur-12080, srw-54, F25E5.5, fbxa-3, T15B7.15, mes-6, svh-5, sri-38, Y54G2A.t2, C52E4.7, sar-1, Y47H9C.18, C08F8.9, wdr-62, R04E5.16, skr-16, daf-18, Y119C1A.1, F46H6.8, rif-1.1,
C11D2.3, F55C10.10, sdhd-1, ppfr-4, 21ur-594, srr-8, nhr-154, nhr-142, K04C2.t1, syx-3, F56H11.11, vpr-1, C16A3.11, C34D10.1, F48G7.5, B0403.9, R04F11.2, cra-1, K02A4.9, 21ur-15262, cku-80, F17E5.2, F54E4.13, 21ur-3065, K08F4.13,
ZC412.t1, Y40A1A.2, F10E7.5, R06F6.12, F38A5.2, eif-3.I, 21ur-6167, T04C12.27, T04B8.5, M28.8, ari-1.4, DH11.5, W02A2.10, ckb-1, Y41C4A.23, nxt-1, ZK617.18, W06F12.2, DY3.9, F58E2.4, tts-1, 21ur-15151, gsto-3, pig-1, F47G9.4,
sec-24.1, lst-4, Y71F9AL.1, Y48G9A.9, F42A9.11, mut-7, gei-4, C17E4.17, rab-7, thoc-2, 21ur-12231, 21ur-9116, F22G12.t1, cfim-2, zak-1, fbxa-80, gad-3, gad-1, C08D8.4, T07F10.3, fahd-1, mog-5, arf-6, metl-9, gei-6,
F55F3.8, npp-23, rga-4, tsp-2, phip-1, C02F4.10, C30E1.9, pqn-89, 21ur-5535, fbxa-88, sms-2, C29F9.2, ubh-4, F31E9.3, mrpl-44, ZC116.5, Y43E12A.2, Y45G5AM.3, C04C11.17, wshc-4, K05G3.6, hpo-35, Y51H4A.939, mau-2, npp-6,
21ur-13979, F14F7.t1, Y22D7AL.6, nhr-44, lec-2, vhp-1, 21ur-205, pyc-1, K10D2.5, 21ur-79, pqn-70, F57B1.6, F53B2.8, rme-6, 21ur-2031, math-33, fbxa-74, arx-2, F55A11.13, trm-2A, his-41, Y74C9A.6, mrps-7, F44E2.8, ekl-1,
hst-1, fkb-6, mir-4934, Y60A3A.24, Y55F3BR.9, 21ur-1908, klp-15, mir-4929, F02H6.72, 21ur-6245, W04C9.2, F02E8.12, 21ur-13468, H14N18.6, paqr-1, hmgr-1, T20F10.2, Y39G10AR.16, C07E3.15, hcp-4, srr-6, spop-1, F17C11.15, F57B1.12, C03B1.7,
cash-1, ZK617.9, cri-2, skr-21, ceh-19, Y42H9B.7, 21ur-11543, T04G9.9, F40D4.16, F56A6.7, F09C12.2, pelo-1, D1054.18, K05C4.8, rfc-4, mir-2218.1, acs-10, W05B2.8, lep-2, his-37, bra-2, syx-2, C07H4.1, C03A3.7, usp-3,
C55A1.6, W01C9.6, K04B12.8, F25G6.9, mff-2, W01C8.13, 21ur-14678, 21ur-15511, 21ur-936, prx-19, R53.5, xpa-1, C06C3.11, C33A11.2, madd-3, mir-1832.2, C06A6.9, mir-8192, F36F2.1, F56F4.10, ave-1, zipt-9, nte-1, mtch-1, 21ur-4489,
cyp-33C4, pycr-4, lgg-1, 21ur-14806, F42C5.12, F08F8.10, F54D11.4, 21ur-14557, sec-12, Y62H9A.12, W03C9.11, C10E2.2, Y75B8A.23, 21ur-13539, ant-1.2, ZK1098.3, vha-1, phb-2, C24G6.11, hgo-1, prx-13, 21ur-9830, 21ur-12400, nhr-209, 21ur-4621,
swsn-9, R13H8.4, Y7A9D.t2, F53C3.6, dnj-29, mlc-2, mir-52, psa-3, F59C6.10, F36H1.14, C33B4.4, T18D3.13, F39B2.14, F47F6.14, H10D12.2, F28H7.2, Y111B2A.34, rnf-1, F46C5.9, K08A8.21, F52E4.5, F15D3.t1, F54F7.t1, dao-4, ZK856.5,
F40A3.4, srv-1, 21ur-3394, emb-5, F40B5.6, K08A8.4, bra-1, C06A12.17, Y18D10A.3, 21ur-10147, C09B8.11, C06E1.7, T06E8.6, Y37E11C.3, fipr-6, hgap-1, lig-1, 21ur-2375, pgp-9, H12I19.115, ZK617.22, noca-1, F47F2.9, ptps-1, ret-1,
21ur-13616, ugt-7, srpr-2.2, akir-1, C39E9.12, T22C8.3, ZC328.6, gldi-1, C43G2.30, F55A11.10, 21ur-11479, ego-2, gst-20, dct-1, K10D2.10, ZK40.7, copa-1, fbl-1, nhr-68, fbxa-153, R03E1.t1, ZC8.6, nhr-135, C37H5.13, 21ur-875,
21ur-7722, glel-1, spg-7, 21ur-14251, emb-27, memo-1, ppat-1, picd-1, wee-1.3, F25E5.8, F58B6.9, his-24, F25B4.3, cbpl-1, linc-118, ZC443.2, dhs-25, angl-1, dad-1, prmn-1, F18A1.7, sir-2.1, C04A11.2, pph-4.2, R07G3.7,
D2024.15, abcf-1, C09D4.1, zen-4, B0205.8, M04C9.3, Y41D4B.17, 21ur-11431, ufd-3, K07A9.6, ZC247.2, ugt-58, ecps-1, 21ur-3160, spp-8, smg-1, ufd-2, ZK228.3, D1086.10, tag-72, 21ur-10909, cgh-1, set-16, bath-39, prmt-1,
F47B8.3, klp-18, chk-1, C06A5.3, H28G03.7, C05B10.19, Y71F9B.6, parp-1, sec-5, 21ur-15210, F49E2.2, F41E6.5, mir-8207, C29A12.1, C32H11.4, W04G3.13, F26F4.5, nex-3, T07E3.3, B0507.1, mek-1, 21ur-6573, stl-1, try-10, cyn-16,
M04B2.12, F28C10.3, mdt-19, zyg-11, C34E7.8, F32A5.4, 21ur-9311, imp-3, K08D8.7, Y38E10A.30, rpac-19, gpd-2, C01B10.9, 21ur-150, F49D11.t2, 21ur-6852, T22C1.11, unc-115, fbxa-54, acox-1.6, sftd-3, T22B2.10, 21ur-7423, gdh-1, rde-4,
C10G8.t1, cest-4, 21ur-3479, K08D8.6, vps-51, Y76B12C.6, emr-1, ragc-1, aex-4, Y24D9A.10, rpl-10a, T22F7.t1, fbxa-39, dyf-3, 21ur-8832, dve-1, 21ur-10024, W09D6.t1, gldi-4, aps-2, K04A8.11, F52D10.8, F48G7.4, pyr-1, let-716,
cest-17, hsp-90, nlt-1, elmd-1, C38H2.4, nhr-170, B0024.11, T07D3.4, mrpl-40, hal-3, F07H5.13, C40H5.t1, polk-1, C31E10.5, atfs-1, T06D10.6, maea-1, F59C12.9, Y32F6B.7, gst-24, ssb-1, F52B10.19, acer-1, F56D5.2, Y54E10A.29,
R166.8, K03B8.18, sluh-7, C09D8.11, Y37H9A.5, K09A11.t1, F07F6.8, bcmo-2, 21ur-3838, Y54E10A.26, rbm-12, F02E9.1, F44E5.14, F07A11.13, T14F9.7, C17G1.9, lit-1, act-1, Y105E8B.7, 21ur-3901, 21ur-5550, ser-1, C01B10.48, nhr-201, Y61A9LA.10,
vps-2, nuo-1, sma-5, agt-2, 21ur-13331, col-38, uri-1, 21ur-15295, tat-4, anr-58, F37C4.5, aqp-11, Y50D4A.4, amx-3, 21ur-7234, R12C12.7, Y67H2A.2, sma-2, T13H10.10, Y59A8B.24, 21ur-10927, T01C3.2, C49C3.9, R07B1.22, K12G11.9,
pfas-1, marc-4, rei-2, sucl-2, R02F2.7, vps-13D, bath-25, mxl-2, cdgs-1, 21ur-4225, C14F11.20, H35N09.t2, M79.11, F56D6.17, rplp-0, golg-5, nas-15, fbxa-60, clp-9, div-1, set-26, C47D12.2, rde-3, ahsa-1, abhd-5.2,
T06D10.5, snfc-5, 21ur-11339, tmem-107, ttc-7, T22F3.t2, Y67D8A.6, T06E8.2, idpp-16, orc-1, 21ur-13816, F40A3.3, mir-65, 21ur-4779, Y34D9A.3, W02H5.2, cul-2, prpf-4, 21ur-4679, K03H1.19, ift-81, fbp-1, 21ur-4368, mir-4936, R02D5.15,
C56C10.14, K11E4.t6, R07G3.14, 21ur-8564, unc-14, hint-3, mans-2, prp-21, Y47D3A.33, rte-3, T26H5.8, fau-1, K02E10.10, R53.4, T19F4.2, C27F2.9, F10G7.9, 21ur-5528, F47F6.13, rad-54.L2, 21ur-781, ciao-1, trxr-1, nsf-1, ZK622.6,
C43G2.t1, klc-1, C54D10.10, ttr-29, tsr-2, nhr-80, R12B2.9, Y97E10C.1, cdk-7, mob-1, R05D7.9, spe-6, 21ur-9606, nefr-1, C41G11.20, ints-4, gst-36, ZC477.4, 21ur-2237, F14B4.t2, C18E3.3, 21ur-3533, F47E1.15, fmo-2, pas-7,
R13H4.13, ZC412.12, C56G7.t1, 21ur-6692, ech-4, cee-1, nucb-1, rps-9, F55A11.11, Y87G2A.16, fbxa-175, ada-2, C56E10.6, K09C4.10, Y54G9A.17, sec-23, T21D12.7, mir-56, D1005.4, unc-50, W06H8.15, M04B2.10, F14B8.13, D1053.7, linc-81,
C34D1.14, F13G3.6, W05H12.4, ugt-11, ddx-15, 21ur-865, D1009.t1, 21ur-4604, tag-120, ztf-9, F27D4.4, 21ur-9336, 21ur-6862, 21ur-6499, Y60A3A.21, trmt-10A, nhr-183, 21ur-15532, C53B4.3, F35F10.1, 21ur-10311, let-754, C08B6.2, ZK265.11, T16G1.9,
F38B6.4, ZK1098.2, F14F8.8, C28G1.t3, mec-10, K04F10.7, slc-17.1, Y22F5A.10, fbxa-26, ptpn-22, idpp-14, mlc-3, 21ur-7216, pqn-51, sacm-1L, mca-3, 21ur-6072, R12G8.3, htrl-1, C33C12.1, aqp-9, T24H10.1, K04D7.9, ints-3, cyp-33C9,
21ur-14671, atp-4, Y42H9AR.1, R10D12.8, nhr-49, 21ur-12380, Y70C5A.5, F53E4.1, Y62E10A.20, hcp-3, C17C3.23, acy-1, nap-1, knl-3, 21ur-2361, hpo-26, Y102A11A.3, VF15C11L.1, Y37B11A.5, F42H10.9, F43C11.6, Y43F8C.13, W03F8.6, sds-22, C36F7.14,
F59B10.6, F21C3.t1, H36L18.5, tsp-13, pde-2, cyb-1, F57G8.t4, Y43F8B.3, prel-1, W02D7.11, 21ur-12485, Y37E3.21, Y53G8AL.3, lin-66, T11G6.5, F45D3.8, C17E4.14, F25D1.5, ppm-2, sls-2.2, C37A5.12, smu-2, 21ur-13946, C49C3.10, tnt-4,
sys-1, spat-1, 21ur-9826, C45E1.9, lonp-1, Y47D3A.1, vha-9, 21ur-13186, pcrg-1, sta-1, Y24D9A.9, W03G11.9, 21ur-4393, F09E10.14, cert-1, tald-1, chp-1, F44B9.5, C47E8.11, sco-1, cul-1, Y42H9B.6, aka-1, sdc-3, rpl-35A,
C24H11.13, tgn-38, ZK20.8, copd-1, C34D1.13, ztf-14, sbp-1, B0496.15, gyf-1, F02E8.9, C04G2.10, F56F3.t1, rpsa-1, T03D8.6, R08E5.1, B0507.2, nhr-48, 21ur-11836, Y77E11A.7, 21ur-12251, T28B11.24, sem-5, T19D2.11, nhr-195, aagr-3,
H11E01.3, slfl-5, phf-14, trpa-2, Y38E10A.22, C32A3.4, Y38C1BA.1, K08B5.2, 21ur-6372, prp-6, cest-33, 21ur-7899, srlf-19, F35E12.9, C41A3.4, try-3, C49H3.15, hmr-1, F35H8.t1, C02B4.t2, spig-18, gln-1, R10E12.5, C44B7.15, C53D6.6,
B0228.t1, 21ur-6093, ubxn-2, T13H2.8, F02E9.7, Y55D9A.2, F54F7.t2, T26C11.t1, apg-1, idh-2, paic-1, rpl-7, rop-1, sod-2, K07E3.1, vang-1, egl-9, eef-1B.2, F47B7.10, E02H1.1, mir-74, pir-1, snb-5, fbxl-1, pha-4,
hrpk-1, 21ur-4820, ril-2, hpo-12, C14C11.9, C07A12.10, T12A7.6, 21ur-11797, C48B6.10, C08A9.3, cyn-10, ptp-4A2, R10E11.9, T11G6.2, mir-85, ZC449.7, C16D9.14, F56A8.10, B0035.3, chd-7, M03D4.4, Y25C1A.13, vha-8, W10C8.5, T03E6.t1,
F35G2.18, 21ur-11931, unc-40, 21ur-3402, nonu-1, epc-1, Y37E3.27, fbxa-176, maf-1, sti-1, 21ur-1880, 21ur-8630, Y73C8B.3, ZK265.10, K12G11.8, K07C10.2, 21ur-2113, C29F3.7, C25A11.2, 21ur-15419, nhr-42, T14F9.13, F56D5.6, F52B10.22, nipi-3,
mlp-1, T09B4.2, K12H4.10, 21ur-14571, rtfo-1, pmp-4, Y46E12BL.9, lipt-1, Y58A7A.1, 21ur-122, ZK899.12, Y18D10A.22, 21ur-3628, pgp-6, C08B11.13, lgc-27, tra-1, K05F6.10, 21ur-3019, T01B6.9, spat-3, nsun-1, F49H12.11, npp-22, Y66D12A.21,
dhod-1, nstp-2, mig-23, mrt-2, C35A11.2, icap-1, F22D3.4, F53A9.1, tin-13, fbxa-11, hgrs-1, gst-19, rps-27A, F46G11.19, R02E12.t1, unc-103, hsp-16.2, F32D8.12, btb-9, bbln-1, F29G9.10, T19F4.3, unc-45, C08E8.12, F31A3.5,
C55A6.6, F26G1.1, C24F3.7, T23F1.8, Y70C5A.3, 21ur-2462, R04E5.9, F02G3.4, T01H8.7, dnc-2, gtf-2H3, nfki-1, lex-1, usp-14, Y92H12BR.2, cutl-15, snb-1, T07E3.4, T22B11.7, rps-4, M01F1.4, F43C11.7, ZC477.20, nhr-237, T10E9.11,
anr-43, romo-1, T28B8.3, pqn-42, M01H9.6, mcm-6, C03H5.5, 21ur-6379, T24B8.19, mcm-2, lpd-5, mtx-1, K05C4.9, ldh-1, prp-9, ZK994.t2, T28B11.5, F02C12.1, C16D2.1, rad-51, dap-1, mogs-1, W09D10.5, F25D1.8, ets-10,
21ur-1263, ekl-6, rrp-1, Y39G8B.2, haf-2, B0393.9, cdc-50.B, egl-44, mop-25.1, xpo-3, F08D12.12, 21ur-6793, hip-1, mrpl-45, K08B12.7, B0462.1, R09A8.6, vha-16, malt-1, gsr-1, rrf-2, sor-3, Y71H2AM.11, fbxa-6, lact-9,
ech-2, ndua-7, umps-1, clik-2, pals-31, isy-1, F22H10.3, iff-2, snx-6, C15C8.10, nhr-133, C09G1.2, 21ur-8615, ZK617.8, mir-5549, patr-1, ZK1248.15, znf-706, sorf-1, C34F11.11, cup-5, mir-239.1, rab-18, chil-11, C04A2.16,
Y67D8A.7, F47G4.10, T03F7.7, mtcu-2, T04D3.t4, rab-39, 21ur-8430, C01G10.9, F13H10.6, ZK617.10, tre-4, F26D12.99, 21ur-1019, 21ur-13444, F27D9.7, D1086.3, C28G1.10, C17E4.18, D1046.11, ctl-3, 21ur-13256, W02A2.9, rps-3, erh-1, F21D5.4,
nosr-1, F55D12.2, vab-10, C10H11.11, frm-10, cdc-73, F25F6.2, M163.12, nhr-78, tre-1, W09G3.8, C18D4.6, mrps-15, nas-10, F48A9.6, C31H2.13, C07E3.14, dnj-1, xtr-1, ubc-20, C06A1.4, F22F7.7, C14B9.2, srpa-68, vps-39,
21ur-3147, R02E12.9, C34E11.9, C14F11.15, 21ur-12286, 21ur-14738, F16B12.6, F55F8.3, pqn-35, M01E5.4, thoc-5, W07E11.1, sur-2, 21ur-11493, lin-40, F13G3.10, tth-1, ZK1128.10, Y39G10AL.t1, F57B9.3, 21ur-8976, C42D8.1, hyl-2, 21ur-1944, taf-11.1,
T06D8.9, C13B4.t1, F54D1.6, R53.9, F54C9.9, hsp-60, ZK632.12, Y50D4B.1, spc-1, F35G2.1, osta-3, C27H5.9, F59C6.19, C52E4.13, T09F3.4, Y57G11B.4, hrpr-1, cutl-23, K01A12.t5, cids-2, 21ur-9380, fbxa-19, R03E9.7, H06A10.3, R01H5.2,
K11H12.8, cdk-4, eif-2beta, xpo-1, ugt-54, pbs-3, rab-11.1, 21ur-13673, ZK795.2, B0207.6, Y69A2AR.18, K12G11.12, rib-1, 21ur-206, ZK507.t1, mth-2, mrps-10, rskd-1, 21ur-11263, chd-1, fars-1, gldi-11, 21ur-15502, clec-53, T24B8.7,
jmjc-1, B0302.5, 21ur-5754, ZK484.9, 21ur-9999, rib-2, ldb-1, F49E7.t2, H09I01.2, gtbp-1, C35E7.6, acdh-3, T22A3.t1, vps-33.1, 21ur-67, T28F2.1, vps-52, wapl-1, K02A11.6, T28B11.12, T28D6.13, C13C12.5, W02D7.6, mrpl-36, Y22D7AL.t3,
T22C1.1, lea-1, Y59E9AL.36, chst-1, F49E2.7, 21ur-3043, usp-4, Y53G8B.2, pygl-1, xnp-1, C33G3.6, isp-1, cogc-8, czw-1, dpsm-1, tofu-1, stam-1, nrde-4, F09C6.13, C34F11.16, F31E8.4, txt-18, C08D8.6, Y47G6A.5, F52H2.t2,
ZK896.5, spe-46, rpb-4, C09B7.2, atm-1, C24H12.4, Y39A1A.21, Y39G10AR.24, F28F8.t4, cyp-34A5, Y37A1B.336, Y76B12C.4, 21ur-3785, pqn-20, C31H5.6, F26D11.16, mir-239.2, Y23H5B.7, str-60, F09E5.22, wdr-5.2, bicd-1, 21ur-4616, unc-85, B0379.9,
21ur-3653, rfp-1, F39B2.3, F53B3.12, Y7A9D.63, F40F8.5, C04G6.11, gmeb-1, npp-12, 21ur-6129, adbp-2, rps-13, Y53H1A.2, faah-3, 21ur-8529, rps-19, 21ur-6681, elks-1, pold-1, F47F2.1, dpy-11, pas-4, F48A9.5, daf-3, Y6G8.9,
rpb-12, ZC477.3, 21ur-9277, C52E4.8, ZK1240.8, ooc-3, F02D8.4, B0395.3, 21ur-15148, T26G10.1, ncbp-1, rde-8, rbm-5, linc-167, Y54G2A.68, R04D3.t2, glp-4, rpl-39, 21ur-15046, F38E1.6, F46G11.t1, pgam-5, pcbd-1, ifas-3, R07E4.5
